# Chagas Disease

Organism: Homo sapiens
Source: DisGeNET, all sources
Class: Disease or Syndrome

Score 0.1 to 0.3 (2):
- CYP51A1 (cytochrome P450 family 51 subfamily A member 1)
- TNF (tumor necrosis factor)

Score below 0.1, mostly text-mined (200):
IL10, IFNG, CCR5, LGALS3, MMP2, MMP9, PPARG, CALR, HLA-A, HLA-DRB1, HSPA4, IL1B, IL2, IL6, IL17A, IL18, MBL2, MT-CO2, PTGS2, TLR4, RBM45, MTCO2P12, ACHE, APOA1, ATM,
CTSL, CYP2B6, ACE, FN1, HP, IL1RN, KNG1, MT-CYB, MYD88, NDUFA5, NFE2L2, PRL, REN, TGFB1, TLR2, TP53, TPI1, VDR, VIP, BACE1, TRIM33, TLR9, PPP1R2C, NLRP3, ABO,
ACTB, ADA, PARP1, AGT, ALB, ALOX5, ARG1, STS, ATP2A3, ATP2B1, BCHE, BDNF, C3, CACNA1C, CAMP, CD80, CD86, CDKN1A, CR1, CSF3, CTSB, CYBB, DECR1, DHODH, DMD,
EIF2S1, EIF2S3, FBN1, FCN2, FDPS, FHIT, FOXO3, GAST, G6PD, GABPA, GCK, GEM, GLUL, HLA-DPB1, HLA-G, HSPD1, IGF1, IGHG3, IL2RA, IL4R, IL7, IL12B, IL13, IL15, ISG20,
ITPR1, KIR2DL2, KIR3DL1, KRT8, LGALS9, LTA, LY6E, MAP6, MEF2A, MEF2D, MIF, MT-CO1, PPP1R12A, NGF, NHS, NOS2, PNP, NRF1, NT5E, OCA2, P2RX7, PAEP, PCNA, PDE2A, PIK3CA,
PIK3CB, PIK3CD, PIK3CG, PLCB4, POLG, POMC, PPBP, RAD51, ROS1, RRAD, CCL2, CCL3, CCL4, CX3CL1, SDC4, SKIL, SLC11A1, SMPD1, SOD2, SPINK1, SPN, SRM, TRIM21, RO60, TCN2,
TRBV20OR9-2, THBS1, TNFRSF1B, TWIST1, TYK2, VIM, VIPR1, VIPR2, FOSL1, CDR3, DYSF, TNFSF11, TP63, ADAM7, EIF2S2, MBD2, TMPRSS11D, ARHGEF10, KNTC1, EBI3, HEXIM1, MASP2, PPARGC1A, SBNO2, SIRT2,
RPIA, PLCB1, SIRT1, PANX1, PTPN22, PYCARD, HSPA14, UBAP1, SBNO1, OTUB1, VPS11, COLEC11, RABEP2, GGNBP2, SLC25A31, LMLN, MCU, DBA2, PPARGC1B, AMZ1, EPGN, NPNT, MIR208A, CCR2, KIR2DS2

UMLS: C0041234
